Organism: Homo sapiens
Source: miEAA, miRTarBase mature

microRNAs (4):
- hsa-miR-1-3p
- hsa-miR-26b-5p
- hsa-miR-335-5p
- hsa-miR-449a

microRNA set: CRIP2
